Compound: retinol
Organism: Homo sapiens
Source: DSigDB
Evidence: text mining of abstracts

Genes named with it (121):
- ABCA1 (ATP binding cassette subfamily A member 1): PMID 20480185, 21626648, 21718801, 22426700, 21307853, 22684873
- ACKR5 (atypical chemokine receptor 5): PMID 24466150, 22213773, 22213773, 23071093, 21411606, 21411606
- AKR1B1 (aldo-keto reductase family 1 member B): PMID 20403868, 20961299, 20141418, 22514600, 22319578, 19824993
- ALB (albumin): PMID 21762514, 24678211, 23796693, 22266308, 22119336, 23417776
- ALDH1A1 (aldehyde dehydrogenase 1 family member A1): PMID 23254580, 23220587, 21482329, 22077479, 23236537, 23071590
- ALDH1A2 (aldehyde dehydrogenase 1 family member A2): PMID 21220692, 24056063, 23220587, 22319578, 21419270, 21419270
- ALDH1A3 (aldehyde dehydrogenase 1 family member A3): PMID 23071590, 22020955, 21515404, 21807577, 21621639, 23591992
- ALDH1B1 (aldehyde dehydrogenase 1 family member B1): PMID 23495720, 23220587, 19824993, 20705791, 21515404, 23028599
- ARL1 (ARF like GTPase 1): PMID 20705797, 24599561, 21329680, 23808167, 22529810, 23220004
- ATP8A2 (ATPase phospholipid transporting 8A2): PMID 20798245, 19812372, 23337962, 23387468, 22906850, 23277707
- AURKB (aurora kinase B): PMID 19824993, 19812372, 20547768, 20460768, 22431523, 24975216
- AWAT2 (acyl-CoA wax alcohol acyltransferase 2): PMID 22023081, 20382748, 20382748, 20704601, 20704601, 24513505
- BBS9 (Bardet-Biedl syndrome 9): PMID 22649940, 23598238, 22440110, 24158962, 23827466, 25049875
- BCO1 (beta-carotene oxygenase 1): PMID 20372966, 20372966, 23727499, 21750696, 24767085, 20573961
- BCO2 (beta-carotene oxygenase 2): PMID 22451137, 20122251, 20122251, 24583166, 22205629, 22147584
- CASP3 (caspase 3): PMID 20382748, 19889026, 22274401, 22826360, 22903554, 24314292
- CBL (Cbl proto-oncogene): PMID 23440512, 24059847, 21782034, 20498279, 21704731, 23833249
- CD4 (CD4 molecule): PMID 23796693, 21234860, 24659064, 22089440, 23675205, 20739447
- CD44 (CD44 molecule (IN blood group)): PMID 23319599, 23319599, 21483695, 23028146, 23603494, 21249211
- CD8A (CD8 subunit alpha): PMID 21234860, 20832059, 23541806, 20517330, 23338237, 22296672
- CEACAM1 (CEA cell adhesion molecule 1): PMID 22279665, 22031662, 20740379, 20807599, 24345827, 21487492
- CKAP4 (cytoskeleton associated protein 4): PMID 22745121, 21736383, 21465477, 21446919, 21551411, 20100834
- CP (ceruloplasmin): PMID 20663543, 21033304, 21166995, 20032311, 23966331, 20637822
- CSF2 (colony stimulating factor 2): PMID 22423118, 24466150, 23322377, 24310731, 23833249, 21044072
- CSN2 (casein beta): PMID 23411284, 22774479, 22032357, 23265510, 23587393, 23261375
- CX3CR1 (C-X3-C motif chemokine receptor 1): PMID 20400707, 23529927, 21909925, 22666498, 23235743, 23814022
- CYGB (cytoglobin): PMID 22075477, 19935721, 23289295, 21529158, 22179182, 23943656
- CYP26A1 (cytochrome P450 family 26 subfamily A member 1): PMID 20842651, 24351038, 22499871, 22499871, 22215263, 22869719
- CYP2B6 (cytochrome P450 family 2 subfamily B member 6): PMID 24837311, 22684873, 20409737, 23071109, 23264745
- CYP2C8 (cytochrome P450 family 2 subfamily C member 8): PMID 22642120, 23330137, 23330137, 23330137, 22671526, 22671526
- DDR2 (discoidin domain receptor tyrosine kinase 2): PMID 20621363, 23744675, 22477918, 20658057, 20132528, 21508938
- DECR1 (2,4-dienoyl-CoA reductase 1): PMID 21730941, 20697621, 20974920, 22417174, 24043709, 23071093
- DHRS11 (dehydrogenase/reductase 11): PMID 20563993, 19874812, 23630397, 21995425, 21345790
- DHRS3 (dehydrogenase/reductase 3): PMID 20563993, 20563993, 20543567, 20801113, 24005908, 22790594
- DHRS9 (dehydrogenase/reductase 9): PMID 22451137, 22291023, 22291023, 24599561, 23808167, 24915613
- EGFR (epidermal growth factor receptor): PMID 20189785, 20421725, 21179550, 24982334, 23974111
- EPHB2 (EPH receptor B2): PMID 22426700, 22982089, 21450279, 20421725, 22618858
- F3 (coagulation factor III, tissue factor): PMID 20003622, 24384995, 23758715, 20044183, 20032311, 20204262
- FOXP3 (forkhead box P3): PMID 23363776, 21460203, 22184266, 22841964, 22134223, 21249211
- GGT2P (gamma-glutamyltransferase 2, pseudogene): PMID 20002607, 21412909, 20497142, 23859495, 21727065
- GINS1 (GINS complex subunit 1): PMID 23545933, 21316346, 23325918, 23325918, 20511711
- GP6 (glycoprotein VI platelet): PMID 21895448, 21895448, 23427331, 23427331, 20040693, 21763723
- GPX1 (glutathione peroxidase 1): PMID 20210886, 21505001, 23179107, 22530352, 20053314, 23104735
- GRN (granulin precursor): PMID 24707049, 21156790, 21704730, 21398289, 24564207, 23266639
- HBB (hemoglobin subunit beta): PMID 23635364, 23015415, 21180854, 23050440, 23427795, 22374555
- HDAC2 (histone deacetylase 2): PMID 19616454, 20821348, 24821725, 24821725, 24821725
- HFE (homeostatic iron regulator): PMID 23277047, 24194627, 22149583, 23238453, 20143336
- HNF4A (hepatocyte nuclear factor 4 alpha): PMID 23349717, 24234421, 24234421, 24973045, 24973045, 23376484
- HOXA4 (homeobox A4): PMID 23638021, 19616926, 19616926, 20836077, 20231276, 24821725
- HP (haptoglobin): PMID 20494177, 22546489, 24704235, 20735160, 23587395
- HPD (4-hydroxyphenylpyruvate dioxygenase): PMID 22959984, 22266308, 23829202, 21995425, 23827466, 24694321
- HSD11B1 (hydroxysteroid 11-beta dehydrogenase 1): PMID 20832065, 22440023, 20499417, 20615271, 21442217, 23266639
- HSD17B6 (hydroxysteroid 17-beta dehydrogenase 6): PMID 20861494, 20861494, 20141418, 20974920, 21482329, 22307477
- IFIH1 (interferon induced with helicase C domain 1): PMID 24495389, 21811588, 24225020, 20001730, 19902255
- IFNA1 (interferon alpha 1): PMID 20382543, 20104263, 21566526, 23014334, 21411606, 21811588
- IFNG (interferon gamma): PMID 20003622, 20798524, 20485880, 20122816, 20803426, 20038536
- IGFBP1 (insulin like growth factor binding protein 1): PMID 20662342, 22450279, 21317999, 22390895, 21847642, 21847642
- IL10 (interleukin 10): PMID 23168172, 21431265, 20485880, 21566526, 19946023, 24380684
- IL13 (interleukin 13): PMID 23168172, 23450181, 24458645, 24229579, 23800145, 21419270
- IL1B (interleukin 1 beta): PMID 20624697, 19269151, 20438866, 23971191, 24519543, 22546076
- IL2 (interleukin 2): PMID 21147712, 24564241, 21179414, 20868496, 23129057, 19902255
- IL27 (interleukin 27): PMID 24845870, 23868508, 20488794, 20488794, 20488794, 19965837
- IL3 (interleukin 3): PMID 24036882, 21368206, 23742077, 24391722, 24982334
- IL4 (interleukin 4): PMID 20003622, 21419270, 19946023, 22806070, 23322377, 21411606
- IL5 (interleukin 5): PMID 23168172, 23800145, 21791141, 21411606, 21248183, 23742077
- IL6 (interleukin 6): PMID 24466150, 24070686, 24334138, 23607387, 24036839, 23071093
- INS (insulin): PMID 21845300, 21234857, 24487454, 20423530, 21460203, 23833574
- INSR (insulin receptor): PMID 22826435, 19890980, 24036882, 21466649, 22491740, 22546076
- ISYNA1 (inositol-3-phosphate synthase 1): PMID 22844251, 20356843, 20356843, 23407971, 23407971
- KDM5A (lysine demethylase 5A): PMID 23407361, 19965581, 19965581, 25049956, 25049956, 22815070
- KRT6B (keratin 6B): PMID 19896702, 20391120, 21460203, 23183125, 24077185, 24391938
- LDHA (lactate dehydrogenase A): PMID 20798524, 21834689, 24149705, 23419398, 21727065
- LEP (leptin): PMID 24437320, 23207406, 22149065, 25032903, 22450495, 22369848
- LPL (lipoprotein lipase): PMID 21795711, 20040693, 20040693, 24720597, 22546076
- LRAT (lecithin retinol acyltransferase): PMID 21454509, 20628054, 24351038, 22260449, 20881313, 23890161
- MAOB (monoamine oxidase B): PMID 20305568, 22274401, 21521362, 21856383, 21155988, 22745782
- MAPK3 (mitogen-activated protein kinase 3): PMID 24310731, 22426700, 21190828, 21190828, 22982089, 22982089
- MMP1 (matrix metallopeptidase 1): PMID 24278507, 24278507, 21488975, 23647009, 22399861, 20143336
- MMP2 (matrix metallopeptidase 2): PMID 21859436, 23647009, 22832075, 20143336, 21181362
- MMP9 (matrix metallopeptidase 9): PMID 20554902, 24310731, 24310731, 23106861, 23647009, 20534877
- MPO (myeloperoxidase): PMID 21550099, 21415093, 23585226, 19269151, 21530173, 22560855
- MTR (5-methyltetrahydrofolate-homocysteine methyltransferase): PMID 23390942, 20189603, 24659064, 23334316, 23190287, 22907941
- NANS (N-acetylneuraminate synthase): PMID 20364593, 22135863, 20153273, 21216085, 20815155, 22792415
- NELFCD (negative elongation factor complex member C/D): PMID 20832059, 20485880, 23773919, 19946023, 24659788, 24099613
- NSG1 (neuronal vesicle trafficking associated 1): PMID 23419538, 23430755, 21940155, 24098526, 19954945
- OPTN (optineurin): PMID 21566526, 24380684, 24072427, 24072427, 23630397, 20552421
- PCNA (proliferating cell nuclear antigen): PMID 20382748, 23207406, 20717697, 23219601, 20711265, 20467116
- PGD (phosphogluconate dehydrogenase): PMID 21316346, 22535896, 23349717, 24751933, 23981290
- PHETA1 (PH domain containing endocytic trafficking adaptor 1): PMID 22665496, 22826435, 20153273, 23839944, 21782034, 24036882
- PITX1 (paired like homeodomain 1): PMID 23272058, 23607387, 22648836, 24717369, 20977566, 24638308
- PLXNA3 (plexin A3): PMID 21560309, 21766559, 23265510, 22071710, 22648836, 19763599
- PNPLA3 (patatin like domain 3, 1-acylglycerol-3-phosphate O-acyltransferase): PMID 20181784, 24714829, 22200617, 20847813, 22381025, 22808350
- POLD4 (DNA polymerase delta 4, accessory subunit): PMID 22426700, 23333461, 19834471, 20460768, 23203767, 21807062
- POLR2D (RNA polymerase II subunit D): PMID 22299423, 23105095, 20093188, 20093188, 21543660, 21543660
- PPARG (peroxisome proliferator activated receptor gamma): PMID 20382748, 19940255, 20220550, 21409862, 24513133, 20573961
- PRRT2 (proline rich transmembrane protein 2): PMID 21933153, 20798245, 22426700, 21763457, 22573912, 20717697
- PTH (parathyroid hormone): PMID 24139824, 22031662, 20740379, 22678599, 21932115, 20631996
- RARA (retinoic acid receptor alpha): PMID 22075950, 24383846, 21292463, 21482329, 21419664, 21419664
- RBP5 (retinol binding protein 5): PMID 19965581, 22230368, 22665496, 23977218, 25049956, 22815070
- RDH10 (retinol dehydrogenase 10): PMID 22319578, 22077479, 23267101, 23267101, 23765990, 23155051
- RETN (resistin): PMID 22369848, 22200617, 20847813, 21688608, 22491740
- RHO (rhodopsin): PMID 22155549, 20552426, 24217249, 24217249, 21946003, 21266096
- RHOD (ras homolog family member D): PMID 20552425, 20697621, 22417174, 22192505, 24613493, 19933196
- RNASEH2A (ribonuclease H2 subunit A): PMID 21665318, 22431523, 24982334, 24982334, 24080087, 23129057
- RUNX2 (RUNX family transcription factor 2): PMID 19725108, 21813796, 21813796, 24340023, 24476639, 22075542
- SERPINB2 (serpin family B member 2): PMID 19783122, 21688608, 22491740, 24149444, 24149444
- SLC22A3 (solute carrier family 22 member 3): PMID 20552422, 19632794, 22566007, 19890980, 21623536
- SLC25A20 (solute carrier family 25 member 20): PMID 24667133, 22230368, 21626400, 23017197, 20381485, 23485553
- SLC7A1 (solute carrier family 7 member 1): PMID 21092734, 21771631, 23957289, 21042470, 19777505, 23485553
- SOD1 (superoxide dismutase 1): PMID 23658909, 23957289, 21042470, 19777505, 23176423, 22806338
- SREBF1 (sterol regulatory element binding transcription factor 1): PMID 21316346, 23028851, 20511711, 24234421, 22554462
- STRA6 (signaling receptor and transporter of retinol STRA6): PMID 24825059, 23811822, 23105095, 23407361, 24351038, 22665496
- STRA8 (stimulated by retinoic acid 8): PMID 21209416, 20881313, 22045663, 20009537, 23012458, 22733143
- TGM2 (transglutaminase 2): PMID 21804210, 20112286, 23398290, 23994437, 21410762
- TLR4 (toll like receptor 4): PMID 21791141, 21791141, 20438866, 20438866, 23086657, 22431523
- TNF (tumor necrosis factor): PMID 20798524, 24437320, 24437320, 24437320, 23040032, 23040032
- TNFAIP1 (TNF alpha induced protein 1): PMID 19502599, 22116778, 22296250, 22695968, 22874138, 21916704
- TNFSF11 (TNF superfamily member 11): PMID 21431265, 21715325, 21384111, 22075542, 20949013
- TP53 (tumor protein p53): PMID 23449393, 20543567, 23430755, 20508917, 22416639
- TTR (transthyretin): PMID 20552431, 22299423, 20093188, 20412603, 22952182, 20188365
- VDR (vitamin D receptor): PMID 22535896, 23392891, 20354914, 19902255, 22082653
